calcium:monoatomic cation antiporter activity
Mus musculus, Gene Ontology annotations

Enables the transfer of a solute or solutes from one side of a membrane to the other according to the reaction: Ca2+(in) + cation(out) = Ca2+(out) + cation(in).

Identifier: GO:0015368
Parent terms: is a calcium ion transmembrane transporter activity; is a metal cation:monoatomic cation antiporter activity
Child terms with annotated genes: calcium:sodium antiporter activity (10); calcium:proton antiporter activity (2); calcium:manganese antiporter activity (1); calcium:monoatomic cation antiporter activity involved in regulation of postsynaptic cytosolic calcium ion concentration (2)
Aspect: molecular function
Evidence codes: IDA direct assay; IEA electronic annotation; IMP mutant phenotype; ISO sequence orthology

Genes annotated directly (2):
- Slc30a1 (solute carrier family 30 (zinc transporter), member 1): enables, IMP PMID:34871934; IEA; ISO
- Slc8a3 (solute carrier family 8 (sodium/calcium exchanger), member 3): enables, IDA PMID:8798769

Further genes annotated to more specific terms (12):
Slc24a5, Slc8a2, Slc24a3, Ghitm, Slc24a1, Slc24a4, Slc30a10, Tmem65, Letm1, Slc8b1, Slc24a2, Slc8a1
